METHYL COCLAURINE
Homo sapiens, Probes & Drugs

Targets (6):
- ADRA1A (adrenoceptor alpha 1A): biochemical pActivity 5.63
- ADRA1B (adrenoceptor alpha 1B): biochemical pActivity 5.63
- ADRA1D (adrenoceptor alpha 1D): biochemical pActivity 5.63
- CACNA1C (calcium voltage-gated channel subunit alpha1 C): biochemical pActivity 4.64
- CACNA1D (calcium voltage-gated channel subunit alpha1 D): biochemical pActivity 4.64
- CACNA1S (calcium voltage-gated channel subunit alpha1 S): biochemical pActivity 4.64
